GO term: Glc3Man9GlcNAc2 oligosaccharide glucosidase activity
Species: Candidozyma auris
Database: Gene Ontology annotations
Description: Catalysis of the exohydrolysis of the non-reducing terminal glucose residue in the mannosyl-oligosaccharide Glc(3)Man(9)GlcNAc(2).
Identifier: GO:0004573
Synonyms: mannosyl-oligosaccharide glucosidase (processing A-glucosidase I) activity; trimming glucosidase I
Parent terms: is a alpha-glucosidase activity
Aspect: molecular function
Evidence codes: IEA electronic annotation

Genes annotated directly (3):
- B9J08_001324: enables, IEA
- CJI97_001280: enables, IEA
- CJI97_003422: enables, IEA
